Compound: MRS1042
Species: Homo sapiens
Database: Probes & Drugs

Targets (4):
- ADORA1 (adenosine A1 receptor): antagonist; biochemical pActivity 5.96
- ADORA2A (adenosine A2a receptor): antagonist; biochemical pActivity 5.5
- ADORA2B (adenosine A2b receptor): biochemical pActivity 5.49
- ADORA3 (adenosine A3 receptor): antagonist; biochemical pActivity 6.5; cellular pActivity 6.5
